Organism: Homo sapiens
Source: miEAA, SM2miR mature

microRNAs (1):
hsa-miR-374c-5p

microRNA set: 5-Fluorouraci + cisplatin
